# SP1 (Sp1 transcription factor) (part 6 of 9)

Organism: Homo sapiens
Source: GTRD 20.06
Method: at least one ChIP-seq meta-cluster of the factor in the promoter, -1000 to +100 bp from the transcription start site

Bound genes, continued:
KCND1 ENSG00000278045 PTCD3 SERINC4 AC008808.2 RN7SKP239 MATCAP2 PPP2R5A VASN AL928921.1 DOCK6 AL080313.1 CYP4F11 MIR6813 CDC7 CD27-AS1 ZNF654 TM4SF1-AS1 NCCRP1 SPATA2 ENSG00000232480 WDR86-AS1 ZNF503-AS2 TEX35 LOC122455340
TRIT1 SLC29A4 GPR62 ZNF559-ZNF177 ENSG00000235108 ENSG00000237864 RPS4X ART5 AC004471.1 GTSE1-DT IRF8 COL22A1 ENSG00000279791 GLRA3 AC009271.1 BCAT1 ANKFN1 HARS1 AC099508.1 PRKCH CBLL1 CENPP ANKRD6 MBD2 ENSG00000259164
EMP1 SRGAP2C CNGA4 TSR2 SMARCE1P1 CBX3 ADAM29 KCND3-IT1 ADD3-AS1 ENSG00000267059 ZNF774 ABLIM3 RNU6-433P ENSG00000179101 ENSG00000233951 AL133240.1 RN7SL346P KRT83 RN7SL663P MIR6722 RCBTB1 ENSG00000270607 RUNDC3A DHX16 NMNAT1
CD72 TREX1 CYTIP PRELID2 AL158817.1 VHRT AC106795.3 ENSG00000269533 FAAP100 PRIMPOL TOR1A ALDH9A1 TLR10 TSACC MYOG ENSG00000216775 AL138831.2 ENSG00000272502 ENSG00000267409 AL109976.1 RNASEH1 ADK RN7SL494P SHROOM4 CDK13
ENSG00000226040 DAP-DT LMX1B-DT RN7SL254P XKR7 SLA2 PAPSS2 AL360012.1 AC006947.1 ENSG00000280032 CIROZ LINC00609 SLC2A3 NLGN1 PLEC ENSG00000276470 JPH1 JAKMIP3 ENSG00000233487 ENSG00000265168 RTP4 TRAPPC2 ZNF689 REL ZNF586
ENSG00000251461 DEF6 ZNF892 ENSG00000248121 MCF2L2P1 ENSG00000249776 ABRACL DHX38 RRS1-DT DNAJC18 ENSG00000236008 AL049597.2 CASP8 FAM228B ECI2-DT IFI30 CIMIP6 RNU6-781P RNU2-32P ENSG00000247735 ENSG00000280194 FGF20 PPP1R1A CFAP263 ENGASE
LY6G5C CCDC148 ADNP2 ZNF530 ENSG00000280419 CYP4F12 LSM12 ENSG00000280311 ENSG00000283635 TRNAU1AP RN7SL42P COG6 ENSG00000261420 AC009720.1 LOC101927018 ADRA2B ACACA SAC3D1 MAB21L3 MSANTD3 STYX KRT23 HES7 ENSG00000279839 AP003559.1
B3GALNT1 APOBEC3C ENSG00000272192 GAPDHS ENSG00000282804 TNPO1 MIR5089 CRIM1 C12orf43 GTF2A2 RNU6-664P ENSG00000141979 ENSG00000277828 GRIPAP1 LINC02963 TVP23C-CDRT4 ENSG00000279701 PNPLA5 ENSG00000256720 AC137590.2 ZMAT5 MIR33A AC005013.1 DPP9-AS1 EFHD2
XKR5 ENSG00000272661 CDH19 TNNI3 PKIA-AS1 SFSWAP SIRPG-AS1 ENSG00000239443 ENSG00000206549 ASB1 NRXN3 TLE2 RNA5SP448 MARK2 CFAP96 ENSG00000246100 ENSG00000277035 TCHP ENSG00000256206 HCRT RPL22L1 DNMT3A KCNA6-AS1 PGCKA1 AC090115.1
NAIF1 PTCHD4 CHCHD7 CDC20P1 ENTPD4 PADI1 DCAF4 SCN9A SFT2D3 EFHC1 SLC12A6 TMEM72 PDGFD XPO4 ENSG00000236712 ENSG00000238164 PROX2 NAT8 UEVLD GOLGA2P9 ST6GAL1 PLS3 TRPM6 IMMT PWP1
ZRANB2 ZNF443 AC090589.2 ADCY1 MFRP SYT6 PLAAT3 PRPF38A ENSG00000249141 AC024592.1 NUFIP1 LINC03146 RAPGEF4 DHTKD1 AC009495.3 ENSG00000255145 IFT43 TIMM23B P4HA3-AS1 WDR70 LINC01159 PTOV1-AS1 ENSG00000254333 ZNF816 FKBP7
MAP2 REEP1 ATP5MGP3 EYS HSD11B1-AS1 NUP205 MRFAP1L1 LAMC2 WDR41 BCL11B ME1 CAPN9 FOXP1 LOC105371899 SUMO3 ERVE-5 AC008667.4 MARCHF5 MBOAT1 SPHKAP AC113391.2 LYRM4 CCL15 LINC02757 SPATA41
CST5 TARS1 HELLS AC023347.1 RPLP2 ZNF233 SIAE RNFT1-DT ENSG00000266537 UBA3 AIFM2 DRC8 COA6 FTH1 LIG4 AC132872.1 ZNF66 FOSL1 C1orf74 MEIG1 ENSG00000245261 PDE3A LRRC49 ENSG00000232121 AC100827.4
AC011586.1 TMEM33 ENSG00000187172 LINC03102 CUEDC1 SLIT3 LOC124904613 LILRA4 TMF1 CRB3P1 TRIM61 RERGL ZFAND3-DT RPS2P32 AC004223.2 GPR3 TRIM25 PRKAR1AP1 LINC00216 ERCC6L2-AS1 CDKN2B ACAD10 RHOJ DNAAF19 UBR4
CENPL ENSG00000279865 FAM186A RN7SL648P SUSD1 CAMKK1 GJA3 PTCD2 PIK3R5-DT MIR6760 AC025271.3 COMP KDM5C TMCO5A TAF6L RHOBTB2-AS1 VCAM1 AC011815.2 ZNF414 AC130710.1 YTHDF2 ASAH1 LINC01816 MORN1 PRH1
ENSG00000262445 UBE2J2 ENSG00000258633 UCN TMEM265 MKX ENSG00000245156 RDM1P5 MBD5 PRR29 ENSG00000228695 DNAJB8-AS1 SPCS3-AS1 RPPH1 ENSG00000258793 AC004839.2 ENSG00000270623 LINC03143 AC026726.1 AC027601.3 DPYSL5 CHID1 TPM3P9 ENSG00000250508 MNT
BEGAIN SLC2A4 GUSBP11 PEX6 AC135050.5 ENSG00000263300 ENSG00000240761 TLK1 LOC124900916 INHBB ENSG00000257489 RNU12 KCNF1 SPATS1 ENSG00000272645 ENSG00000260493 LOC105370532 CDK2AP1 MMAB PCED1CP PLPP6 USP40 TRAF3IP3 CCDC78 CYP2S1
MDFIC PADI2 AC015802.5 FILIP1 CEP19 CDC42EP4 KRT10-AS1 IFI44 ENSG00000240429 ENSG00000204188 AC092807.2 CDH3 SLC28A3-AS1 EIF1 CDK11A PTGES3L-AARSD1 TMEM54 DSG2 TRMT61B DOK7 ANKHD1-EIF4EBP3 CYP4X1 ENSG00000250536 ENSG00000268505 ENSG00000258728
MRM1 LINC02307 ENSG00000204709 IL6RP1 INHA AKAP6 BAIAP2-DT ENSG00000255533 ENSG00000204110 DDX27 NDUFB1 STMN3 CNDP1 AC012615.5 PCSK6 ZNF252P-AS1 RBM6 ENSG00000229862 ENSG00000277357 ENSG00000214999 TPSP2 GOSR2 UNC80 ARFGEF1 TSPAN1
CHIT1 ENSG00000229652 ENSG00000283010 FBXO33 ENSG00000259848 AL031717.1 PSAT1 CLEC7A AC079031.1 TLDC2 RNU1-78P PNKD SOX13 SLC25A23 MAP7-AS1 LOC100418723 ENSG00000256843 CDK11B CCDC88C TDP1 AC008115.3 PRSS48 ADGRD2 RPL32P30 VTI1A
CLUHP3 LINC01876 ENSG00000235546 ENSG00000276494 WDCP FANCL ENSG00000203395 FMNL1-AS1 PHB1P9 LETM1 APPBP2 ENSG00000279592 CBR4 RGR MIR302CHG ENSG00000233225 PLEKHA2 AC127496.3 ENSG00000233656 TLNRD1 NOP58 TOX3 IGLV2-18 PRDM1 AC139493.2
RN7SL684P SCN1B NMBR PAQR8 LOC100420423 AC012363.2 ARL4A LYAR RNGTT UBA5 EMC1-AS1 CHMP3 SMARCA4 PRSS55 AC008840.1 NPR2 TMEM101 ZNF784 LOC102723324 AC120498.9 NAV1 AC111149.1 AUTS2 CEP120 GOT1L1
AP001046.1 TAF9B ENSG00000278334 CMAS PACSIN3 ENSG00000280033 THEM5 DNAJC21 AL359317.1 TIAM1 MARVELD2 TTC38 AC239868.3 UGT2A3P7 LINC02055 SCRN2 KDM7A-DT RABL6 ENSG00000230955 HOXC8 MIR1538 RPS2P1 RAB25 ELMOD2 SP9
PENK ENSG00000230618 AC074237.1 MIR1302-3 CTSS LOC105375115 ENSG00000244573 VPS39 AC134312.2 KITLG ZBED3-AS1 LOC124903670 LOC124902568 AL157414.2 ARHGEF2-AS1 PTGFRN ENSG00000217566 STAG3 LOC728488 CYTL1 SERPINI1 FAM227B TMEM130 TGM2 MAP4K4
LOC124904582 LMLN TAF12 TP53RK CDKL2 RGS8 ENSG00000225510 FAXC ENSG00000234832 ENSG00000268510 ENSG00000283625 RSPH4A MVB12B LINC00269 TUBD1 TMEM269 UNKL SACK1E GCNT2P1 LOC105372990 NFE2L1-DT ENSG00000229590 DCHS1 KCNH3 AP000721.2
GMNC AP000553.3 BCL2L15 AP2S1 USP7 SGSM1 FMO1 ELOBP4 FRG1 CALR STT3B TNS4 ANKRD26 PSMD10 BRD10 DCX ENSG00000279340 INTS14 POMT2 AC084291.1 ENSG00000218418 LBHD2 AC109322.1 GALNT8 MGP
ENSG00000272078 LOC124903574 GPRC5A AC106820.4 ARID1A PRDM10 AC013356.2 AC005609.4 FBN1-DT CGNL1 RNA5SP417 AC009961.1 GPX3 ENSG00000004866 SLC35D1 AK3 MAGIX PRPF3 NOP53 ASPM CASTOR2 ECT2L DERA SKOR1-AS1 AC114730.1
ENSG00000267952 AL390816.1 MKRN2 HOXD3 CFAP65-AS1 WDFY4 RAB43 CEP128 ENSG00000260688 NME6 KBTBD2 GON4L ENSG00000240524 AAGAB LOC124905092 HMX3 COPS7B HMGCS1 ILRUN GALC KCTD11 ZBTB38 HPS6 SNCG RGS7
NUF2 RUSC2 ANKRD33 SACK1C MRGPRG-AS1 ENSG00000270954 RN7SKP11 ENSG00000230091 TMCC2 BCL2L2 CLDN19 OR51B5 RN7SL82P AL355076.2 LINC00880 ELAVL3 POLL NMRK2 VPS25 UTP11 PTPN5 KIR3DX1 LTB4R MAP7D3 AC011462.2
LOC124901409 NKX2-1 RAPGEF3 ACAP2 MRPS18A ENSG00000273049 TNS3 PINX1 B3GAT2 ALK DUSP12 FBXL14 USE1 NAA80 FOXO4 ENSG00000229976 AC128709.1 REXO2 PDCL2 CCR5AS SMUG1 ENSG00000278918 BABAM1 ENSG00000271888 STARD3NL
MIR6815 LOC100420647 LARGE1-AS1 ING5 SH3GLB1 STK3 AC095057.2 MIR4677 GBGT1 FCHO1 CA7 ENSG00000225813 ENSG00000232874 ING2 RNF207 INSL3 ZSWIM4 ENSG00000269095 ENSG00000263884 ENSG00000277957 UPK3A GAS2L3 ENSG00000257823 OCA2 EXOSC9
AC008738.7 MIR200CHG AL669970.2 AL117379.1 AC009097.3 CWC22 FOXO1B ARMH2 RPL17-C18orf32 AC007513.1 NBEAL1 AC012368.1 AL135902.2 OTOP1P1 LINC01978 KIF21B KCNK12 RNF32-DT AL691459.1 RASA4B PCNX3 ZC3H14 SKP1 SLC35A2 RNF185
CHRDL1 AC135050.4 LNCMB1 MIR4727 AC005342.1 SYNPO LOC105379311 KRT8P9 ENSG00000231113 ENSG00000204791 ENSG00000279986 NHLRC2 AKAP14 RNF216 CCL5 SHB LSM1 ENSG00000283123 CYP2C18 ENSG00000260742 CALCB DEPTOR ENSG00000261002 ENSG00000278643 KLF4
OLFM3 AASDHPPT MAT2A ELFN1-AS1 GOPC ZSWIM7 IRAG1-AS1 ENSG00000272916 PLIN3 AC025048.1 SHQ1 AP001626.1 AL136501.1 LOC100130357 DLST TNK2 B9D1 P2RX5-TAX1BP3 RNU6-1237P RN7SKP141 Z93930.2 SCARB1 DCAF12 MIR124-2HG AL158835.2
DGCR8 EBPL LOC105374629 RIPPLY3 PYCR2 MED10 ENSG00000243501 LINC01794 ENSG00000260156 AC067751.1 AC022113.1 BTNL12P SRP14 PIANP LOC644169 RWDD1 HS3ST2 ENSG00000267146 AL499627.2 UBP1 PITHD1 ARL2BPP10 ZFAND2A ENSG00000234016 AC008641.1
XXYLT1-AS2 AC068724.1 PHF13 LOC124902727 UQCC5 PLPPR3 SCGB3A1 AL391421.1 PROK1 MIR7974 RB1 IGLV2-14 EPHB2 LINC01778 SBF1P1 RUNX3 KAT5 RNF14 HELT ENSG00000270435 NOL4L-AS1 TBC1D16 IGLVI-42 TMEM132E-DT AL133346.1
FEM1B ARHGAP21 PDZD4 ZNF134 ENSG00000244171 ENSG00000230373 MTHFD1L ABCB7 ANKRD34B LSM14B ENSG00000226912 TBX18 DPY19L2P5 CAT GLOD5 TBC1D9 FBXO46 MYO9A GNS RPL35 AC015712.1 ENSG00000273062 ENSG00000280407 SNTG2-AS1 STX17
U73169.1 DSC2 ENSG00000267799 F2 PAF1 MIR1343 FKBP4P6 FCN3 GPR137 ENSG00000279454 RNU6-628P ATP9B ENSG00000280375 CCNB1IP1 ENSG00000275294 GCSAM TERLR1 MIDEAS-AS1 RNU11 LINC02863 ENSG00000283411 SNX30 PIF1 TTC28-AS1 AC138028.5
DHH PEA15 MECOM RNVU1-23 ZPR1 SEMA4D ENSG00000276991 RFPL3S DUSP7 PHOX2B-AS1 MZT1 GAP43 ENSG00000229211 NPY1R ENSG00000224321 NEFL GARIN5A HOXD4 AC027575.2 PRODHLP MC5R AC012150.1 ENSG00000229921 CFAP100-DT PAPOLG
KIF23-AS1 PRPH TNFRSF10B DGKA PIH1D1 AC005387.2 THOP1 LOC105369147 STK4 MALL TMEM74 ASIC4 RN7SKP130 ENG SLC45A4 C4orf33 ZMYND11 RNU6-397P RCC1 COQ7-DT AL022724.2 LAMTOR1 TCTN2 SPTSSB ATP8B3
STT3A-AS1 STAG3L3 RAB36 PRAP1 GRAMD1A USP13 IDI2-AS1 FBXL2 IFT122 ENSG00000235316 ENSG00000244039 TTC7B-AS1 HOXB5 AC073263.1 NBEAP4 SLC4A3 WARS1 TMPPE PSMD6 SMPDL3B SNHG3 TNFRSF19 DSEL MIR4310 SNX25
BLTP3B TOM1L1 RN7SL471P PTGER1 LPA AC137834.2 AKR1A1 ENSG00000277460 C3orf62 MATN2 ENSG00000279212 ENSG00000236440 AC135048.3 NOC2LP1 NOL7 ATP6AP1 STX16 ERG AL356441.1 TOPORS KDM4A FTO CDKN2C AL121790.2 ENSG00000279255
ENSG00000261549 ANKRD20A8P PTH2 FLT3LG ANXA10 AL031714.1 TNFSF9 IP6K1 CATSPER1 PATL1 SLC2A1-DT ENSG00000122043 NFYA ENSG00000281676 TENM4 AL589843.1 RPL39 PARP14 LOC646071 ENSG00000227634 ATXN2-AS ENSG00000261691 MTREX CASP8AP2 HEXIM2-AS2
ZCCHC10 MYBL1 ATP7A USP6 SIX5 ALKAL1 ENSG00000231747 RGS9BP DYNLT3 ENSG00000229947 AC010761.6 PLG CDCP1 HLCS-AS1 AC010973.2 ENSG00000250771 ENSG00000273537 DNAJC30 NRAS RANGAP1 KREMEN2 SLC19A1 NCKAP5L FAABTP LINC02282
ABCC8 LDLRAD4-AS1 ENSG00000279488 SYT10 IQGAP3 ENSG00000177418 AK2 SLC2A11 PATL2 ENSG00000270228 FAM240A ENSG00000269107 APLN SLC7A2-IT1 AC008147.1 KCNQ1-AS1 ENSG00000206120 TRIM22 CAMK1G LRRC24 METTL13 CPEB1 ENSG00000274086 JUND HSD17B13
ITGB3 ENSG00000280132 IDO2 RPL26P8 LAX1 ETNK2 AL807752.5 LOC105375614 DROSHA SRCIN1 ZNF30 ATP6V0CP3 XRCC5 DIRC3 LINC01972 BTN3A3 ENSG00000279273 ST8SIA4 LOC124900414 LEMD1 LIMK1 SNX20 HNRNPAB UNK CTBP2
LINC01091 SOX18 HLA-C KRIT1 AP002761.2 TRBJ2-6 ZNF582 ENSG00000268723 CCNYL1 COQ9 RUNX1T1 SLC52A1 MIR6775 HIGD2B ENSG00000270084 SOCS2-AS1 TNNT1 ENSG00000229766 P2RX1 TRIM62 SURF6 ENSG00000248916 AC026495.1 ZNF878 LYRM2
ENSG00000279152 ENSG00000249372 ANXA7 ITIH4-AS1 ZBED4 KHDRBS3 CATSPER2P2 RAB12 ENSG00000244301 WDR62 CRYZ ASNSD1 ENSG00000266920 PTPN18 LOC101927661 MTMR8 ACTR2 RNA5SP418 SPTBN1 MORC3 WFDC8 VSX1 RNU5B-4P AC145285.3 RPUSD2
AC134312.3 C10orf53 COMMD10 GGT6 LINC00469 PAPOLA PSTPIP2 UBE3C GDPGP1 FCRLB ENSG00000225422 ENSG00000226390 UGT2B11 ENSG00000237265 GORASP2 INTS6L LDLRAD3 PARP3 LOC105372165 MIR5008 DLAT THAP10 ENSG00000254244 LAT ENSG00000228510
ENSG00000253528 ASPH LY6L PDCD10 ARHGEF19 AC008738.5 ZNF75A AC018521.7 MAGEE1 ENSG00000225642 CTNNB1 CXXC5 AKAP1-DT LOC101929657 METAP1D AC005540.1 ENSG00000282413 ZNF790 OTOP3 AIRIM EIF2B1 BLOC1S3 AC015574.1 LRMDA MIR4435-2HG
MAFK CTH ENSG00000245322 MIR200A CD164 ZFP41 CPNE4 LOC107985789 SUN2 AC005486.1 MYL5 MIR1258 ENSG00000182257 ENSG00000224555 CCDC160 CUEDC2 POLR3GL TMEM258 ENSG00000221961 SYNRG DDX59 FKBP10 CBX8 ENSG00000228274 GRIP2
MANCR PAK1 ZNF461 DMKN ENSG00000243300 TMBIM1 TAS2R19 PLD5 ITGAX PALM SLC8B1 SNPH GJB4 ENSG00000252011 TOB1 ENSG00000213362 UBD LINC02633 MTNR1B ENSG00000240652 ZFP2 AC068675.1 SYF2 RPL37 AOC1
ZSWIM1 CD40 ENSG00000279372 ENSG00000229616 AC074212.1 MRPL48 PPP3CB-AS1 YTHDC2 MANBAL PHC1 OXCT1 B3GAT1 PTPRH SHISA7 RALGAPB AP006621.1 ENSG00000250654 VN1R28P KMT2C ANAPC16 LOC100129434 SESN1 SLC5A5 TMEFF2 ENSG00000272250
AMFR RNF138 ENSG00000267484 ZNF793-AS1 ENSG00000270433 CINP TMOD3 AC010729.2 AL355001.2 APOBEC3B CACFD1 TYW1B LINC01482 ADGRG5 ZNF678 ENSG00000267140 PNLIPRP1 GSTM1 KRT17 LPAR3 RASL10A CENPU LYRM7 KRT31 MT1F
ZNF516-DT RNASE4 AC017116.1 AL359697.1 RPL36A AGPAT1 PIGA PMS2P4 ENSG00000273269 RNF11 MRPL24 RPL22 ENSG00000140650 ANXA3 ZNF875 SNORD114-21 ABCC6P2 EIF5A EPHX1 NES SGK3 STAT3 TASOR DIABLO RTL8C
AC020558.2 MEX3D IRF2-DT SLC7A5 ENSG00000214973 PFDN4P3 UVSSA LRFN2 RMDN3 FAM76A CPXM1 ENSG00000283156 ENSG00000220583 FN1 ARMC5 AL162713.1 LRPPRC ENSG00000233529 EXO1 AC073046.1 ENSG00000260302 PAQR9 DYNLL2-DT NMNAT3 LOC101929408
ENSG00000257820 TAC1 ARHGEF37 FRYL HNRNPLL SEZ6 MIR4526 GLYCTK CYP19A1 NCF4-AS1 ENSG00000273270 ZNF334 AC118553.1 TCP1 AL354811.1 ENSG00000236172 SKIC3 MN1 MCM2 KIAA0586 ACBD5 AKAP11 AC023813.1 TTC21B ASTN2
TSC22D4 PSTPIP1 MRPS6 SLC16A9 FAM151B-DT LOC100996660 TTC22 NPW SEPTIN6 RBP7 RBMXL2 ABCG1 USP12 NMRK1 ENSG00000166272 AL136172.1 NCOA4 GIHCG ENO1 LDAF1 ENSG00000279415 ZDBF2 MRPL44 ENSG00000237980 PLAGL1
MFAP3 CDKN1C LOC100287290 TIMM9 ENSG00000254140 RIN3 CEACAM8 IFT88 MIR6825 LINC00838 IMPDH1P10 KIF1A BRICD5 HAO1 HBS1L KIF3A C17orf113 BRCC3 ARPC4-TTLL3 ENSG00000271991 UGDH S1PR4 TOGARAM1 SBF2 RASSF6
GRIN1 ENSG00000236583 LOC105375589 ENSG00000269403 NABP1 NFIL3 ZNF407 ENSG00000274760 PRR3 FAM114A1 AEBP1 UGT1A4 KCTD14 ENSG00000216621 AC104564.4 BRPF3 CEACAM5 SRSF7 AL592430.2 ARPP19 RNU6-92P ENDOD1 CCR3 ENSG00000265028 MIR5689HG
POLR3E TRAPPC14 PCCA SERPINF1 ENSG00000236514 IL4R SPI1 YME1L1 TTC5 PRKG2 SLC25A3P1 VSTM2L ENSG00000281311 AL157871.2 ZNF26 VWA7 ZFP62 KLHL25P1 ZHX1-C8orf76 SEC24B-AS1 COL5A3 N4BP2 A3GALT2 CHST5 LINC00690
LOC105371762 ZNF503-AS1 EME1 MAL ZNF711 SLITRK5 PLTP SPP2 GJB7 APOA5 HERC2 ENSG00000259685 EGILA UBE2J1 ENSG00000252850 TMEM65 ENSG00000248101 ATP5F1D ENSG00000256861 ENSG00000272663 ENSG00000279320 PSEN1 ENO3 CLHC1 ATP11A
H2BC7 NXNL2 ENSG00000217825 SNHG11 MBTPS2 AC084117.1 ENSG00000250432 BACE2 NCLN F10-AS1 UBE2S ANHX ENSG00000260812 CKS1B GDF9 RASL12 MIR4493 KLRK1 GREM1 FHL2 RNF31 AL139287.1 DDX39B AC091564.3 MAP3K7
IL1RN LINC00339 SNRPD1 ENSG00000248092 SLC39A14 RBM41 PARP9 NAPB NPC1L1 SUPT16H TRH TRAJ6 NOP56 PIM3 PAQR9-AS1 LOC101928965 ENSG00000230710 ENSG00000276576 ZNF12 PPP1R11 GAPDHP50 HOXA-AS3 TRAK2 RPL21P112 DMAC2L
TDP2 RBKS KCNA4 STXBP1 ITPKC ENSG00000259522 LINC00310 REV3L TMEM125 PCDHA2 RBP5 MED8 AP001007.2 LOC102724624 ENSG00000254553 MRPS30 AC115618.1 AC005625.1 CCDC66 DOHH ECT2 AC092810.3 ENSG00000259984 CTB-30L5.1 CFAP73
CRLS1 AC127521.1 SLC39A1 RRAD SRCAP-AS1 ENSG00000230500 TSSK6 ENSG00000232546 OAZ1 NDE1 CIART NDOR1 SIPA1L1 FAM3B SMIM15 FRS2 ENSG00000272384 ENSG00000214189 C17orf114 ENSG00000268230 ALDH1A1 PCNPP2 ZNF445 TTC33 DARS1
ENSG00000233190 CTHRC1 CADM1 ZNF177 ENSG00000213536 INTS4 ENSG00000232063 AP000355.1 AC099552.3 CRNKL1 ENSG00000272762 UROC1 PARP1 ENSG00000243347 GPRIN3 MPPE1 GDAP1L1 HDHD2 BTF3 CCDC134 ENSG00000268186 GPN1 SLC4A4 TMEM156 RNF167
CSNK1D GMCL1 HMGN1P33 APOC2 SLC36A1 TMEM95 CAPN12 ENSG00000260170 RPS2P24 RNASEH1P2 KCNN2 PHF14 EHF GSK3B DDX21 UACA ACTR5 SCTR RPP38-DT SV2A KANK2 SCAMP3 IKZF1 ZNF354C MIR210
GARIN6 ATP5PB SLC16A10 ENSG00000225613 SH2D4A ZNF474 RPS12 XKR4-AS1 RPS17 ARHGAP10 FKBP8 RABL2A ZZEF1 PTGER3 ENSG00000259374 SLC17A2 TMEM120A STING1 POMK AKR1C4 ENSG00000252839 MYCL AC131157.1 LRRC61 AC105935.2
LEPR TICAM2 BEX2 HILPDA-AS1 EGR1 ENSG00000279959 PPFIA2-AS1 PAX8-AS1 FRMD1 VMA21 KCNQ3 ENSG00000227959 KCNK2 STUB1-DT PRPF39-DT CD48 ALDH5A1 PPP6R1 FAM86HP AC008403.3 LINC00485 CDC42EP5 BLOC1S4 MAPRE3 AL137798.1
ENSG00000258376 PER2 CFAP298-TCP10L MIR212 IL2RB PTPN9 SHPK LRRC23 NEK4P2 TXNDC15 MRGPRF GMPPA LMTK3 ACTN1-DT SLCO5A1-AS1 LINC02356 RNF19A TGOLN2 FYRD1 CMC2 ENSG00000234534 RTF2 DENND5B-AS1 ADAM30 LINC01322
AGPS-DT FBXO34-AS1 DCTN6-DT ARL11 MAFTRR ENSG00000280333 KLC3 ENSG00000248751 FSD1L DIS3 LOC124900476 CBLN2 ENSG00000235151 PLCZ1 MIR378B TIGAR ENSG00000258999 FNTA PPP3R2 ANKRD30B EFL1 KCNA3 SYCE1 AL592431.1 CSNK1G2-AS1
ENSG00000250939 TRAPPC3 NLRP14 INO80C NT5C3B U62631.1 LACTB2-AS1 AC009812.1 PRELID3B SLC29A1 EXOSC2 DUX4L34 ENSG00000230769 AP005137.2 MPP2 TUBE1 LOC124900316 AQP4 AC106872.9 AFMID ATAD1 GINS3 ZNF79 ENSG00000279605 AC111182.1
ABCA3 ENSG00000255138 ITPK1 MICAL3 MARVELD1 ENSG00000114374 LINC01871 RBM12B FANCB GABARAP ENSG00000225463 ENSG00000223935 MIR3165 SLC25A21 LTBP2 FITM1 TPX2 TLCD2 AC068385.1 ORMDL2 AC025265.3 ENSG00000255267 ENSG00000250222 HMGCLL1 MYBBP1A
MIR6068 ENSG00000254929 AC097639.1 CHST9 RN7SL418P MPO ENSG00000237810 ENSG00000177447 CLN5 WNT8A CSNK1G1 ENSG00000259720 RCAN2 ZBTB43 ENSG00000235182 DYRK1B ENSG00000162840 BLNK RUSF1 AC011676.1 SNORD1C SIT1 PGAP2 FSD2 BAHD1
SOHLH1 POU6F1 MAP3K12 FAM221A AC233728.1 ENSG00000253618 MIR5194 LINC01623 ANGPTL1 MEGF10 H2AC16 KIF17 PHETA2 AC063977.6 MRPL17 LINC01940 RPL18AP3 ENSG00000267022 R3HDML RAD9B LRRC46 MRPL50 WNT10A SH2B2 ALG13
POGLUT1 RSPH9 PROSER3 PRPF40A HYAL3 ENSG00000259130 AL513218.1 ENSG00000233626 ZBTB7C ADAM11 LAPTM4B MIR615 MELTF-AS1 AL596087.3 KRTAP9-2 PDCD2P1 MIR25 MCM8-AS1 C19orf85 BPIFB1 ODAD3 HORMAD2-AS1 ENSG00000280104 TMEM167B-DT DNAH9
AL121906.1 CCDC186 VPS13B HASPIN ENSG00000169084 ABCB9 SPIN1 TCEAL3 IGFBP7-AS1 CENPE PSRC1 TMEM132D PIGS ATP6V0D1-DT ENSG00000269118 PCMT1 RTN1 FAUP3 TUSC1 TPO C10orf88 TFCP2L1 ENSG00000242262 TBP CEBPB
ENSG00000279879 TRMT9B CSRNP1 SVOP LSM7 FBXO15 ZNF511 AC012451.1 LINC01831 GNG4 CMBL ENSG00000279198 AC132872.2 STAR RNA5SP89 LOC105375303 DOLPP1 ENSG00000282988 ENSG00000213160 ENSG00000187534 RANBP3L MFSD6 FAM227A PCSK2 RMRP
PPFIA1 MIR4515 MPC2 ZNF350 IGHA1 SUPT5H AC008440.3 AC087222.1 ZBTB11 MPHOSPH10P1 CYP8B1 PIN1-DT LINC02504 ARHGEF2 APCS ENSG00000280394 PSMD7-DT MOCS2 ENSG00000229754 PIP4K2A ZBTB8B TXLNG TRPM8 LRRC4C MT-TC
SP2 SCAF1 U47924.1 TRIM4 TMEM8B CALN1 ENSG00000224620 METAP2 ENSG00000226553 RPS6KA3 ERI2 RGS16 AL121985.1 OGT CASP1 HPS1 AC008406.1 CRELD2 TMEM25 ADCY6 GNG5 ENSG00000253653 TMEM183AP2 ZNF814 MIR191
AL023806.1 LINC00330 MIR6124 DIP2A DIP2C-AS1 LOC101928401 ENSG00000258469 AKAP17A ENSG00000267597 ADAMTS16 UBE2D1 HPRT1 SRGAP1 TMEM50A PIWIL2 PIPOX COX17 AC010223.1 AC061975.1 EPHA6 AC022915.3 NTAN1P2 MAP3K7CL NPAS1 AC022726.1
CEP126 LINC01587 HPSE2 ITPR2 STX3 ENSG00000249266 AC242842.1 TMEM243 CMTM7 P4HA2 WBP1 CBX6 ICAM3 ENSG00000280122 COL9A2 WDR33 GPR183 IGFBP1 NADSYN1 PIK3R1 BZW2 CYREN ENSG00000186854 DYNC2I2 ENSG00000213133
PLPBP PCID2 ALDH6A1 HRH3 BUB1B AKR1D1 AL139393.2 AL133260.2 ARAP2-AS1 KCNC2 Z93241.1 SURF2 C3orf86P MIR5100 ZNF639 LINC01993 YEATS2 A1BG WDR27 ENSG00000260549 RPL23AP5 CCT2 IRX3 H4C11 WDR77
NR2F1 H2BC6 STON1 SH3BGRL2 HPR IQCB1 ROR2 RUVBL2 ENSG00000223539 ADORA2A-AS1 RASD2 TNFRSF18 OSGEP LINC01780 GFPT1 P2RY6 MUTYH ATXN7L1 USP54 TPST2P1 ENSG00000256164 USP10 RPS4Y1 SLC16A12 AC239799.1
ENSG00000267581 DMC1 ZNF417 SEC23A-AS1 HSPB2 XPOT HPF1 ITPR1-DT LBX2-AS1 LAD1 TDRD12 ENSG00000230832 PEBP1 CFAP161 DCAF4L2 PEX10 HLA-V AC005280.1 GEM XRRA1 SLC4A8 ENSG00000230157 GOLGA6L2 ENSG00000253173 ENSG00000172974
CALU UTS2B LIN28B FGFRL1 SOCS3 ENSG00000261233 DARS2 L1TD1 USP32 ADGRG2 LINC01637 RSBN1 RNASEH2C MARCHF1 MIR133A1HG ZC3H4 PLAC9 RPL3L ENSG00000262434 ENSG00000283117 IGHMBP2 GARS1 LOC105370670 ENSG00000213104 CLIC3
OGDH LINC02293 SEPTIN9-DT AC004069.1 GTF2F2 GFAP H2AC4 CFAP70 HES5 PRKAG3 ENSG00000279886 ENSG00000259215 UBE2Z ENSG00000225407 ATP6V0A2 AC008083.3 SHMT2 SLC27A3 MEGF6 JOSD2 LAMC1 CCNYL6 RAB11FIP2 SGIP1 THAP12
RALB AGAP3 ZFY SHROOM3 LOC646012 ENSG00000224366 FAM47E RPL26L1 MIR5587 TACSTD2 ZSCAN21 GH2 AL138831.1 ZNF746 AC005696.2 PDIA3 ENSG00000238058 AC011495.3 ZNF132 AC011442.1 LENG8 AC011481.1 PNMA8A LINC02864 NEUROD1
DIPK1B ACER3 ENSG00000233850 NR0B1 BX539320.1 NEK6 AF186192.1 AC139530.1 ZNF724 CD300LB H2AC13 TMEM161B ENSG00000244265 AL161669.3 ENSG00000122872 COPZ2 ENSG00000251583 GALR1 SDCBP2-AS1 AC005329.2 SLC35A1 FAM111A RGMA NSFL1C DEK
DNAAF10 ENSG00000271880 BBS7 AL353604.1 ENSG00000267477 UBC MIR762HG SNX4 CHAT ENSG00000261303 UHRF1 ERGIC3 LOC124903372 ZNF426 COPB2-DT HELZ ENSG00000268173 C11orf24 AC093249.2 CASP4 MTND5P22 USP31 FASTKD2 LSM6 LRRC58
VPS13B-DT VWA8-AS1 SLC1A3-AS1 KTI12 ZNF705A FLJ30679 RPL17P16 SFRP5 CLPX NFE2L1 ERICH5 ADRA1B FANK1 HNRNPA1P49 ENSG00000275234 AC144836.1 ISG20 EPB41L3 C21orf91 ENSG00000279136 CELF3 MIR4708 CCSAP EIF4EBP1 LSM4
PSKH2 SLC25A38 ENSG00000272282 HTRA2 CRYL1 ENSG00000261067 ADGB-DT TFAM FBXL19-AS1 LRIG2 HYAL1 ENSG00000233133 CMTM2 INSC SLC25A1 FAM120C MIR6786 ARPP21 ABCD1 ENSG00000225603 NUDT16-DT PAX4 ABCD2 IFFO1 ESD
GPR63 RPS2P11 GATD1 SEPTIN2 C6orf132 AC233701.1 CHRM3 ENSG00000249846 MORN3 CRYGEP Z99774.1 ENSG00000231162 ELAVL2 AL359636.1 ENSG00000279257 GGCT CFH TNFRSF12A LINC00896 PEX5L INGX CYP2C19 ASL SUB1 ENSG00000264070
LYSMD1 AL772155.1 SMG9 AP5Z1 LPAR4 TSGA10IP LINC01586 CDR2-DT PES1P1 SPATA13 THRB AC068888.2 DCAKD ENSG00000236153 CTNNA2 CFAP99 ENSG00000214265 U2AF1L4 GRK2 AKAP19 VESTAR ENSG00000269896 LINC01098 SLC60A1 MAN1C1
NDUFC1 PRRC1 RRN3 LINC02981 FXYD2 AC136618.1 MIR6856 MCUB TIAL1 AL161421.1 MIAT HCFC1R1 SLC9A2 AC026620.1 ENSG00000264834 TAF13 AC010894.3 OPRK1 MYCBP2 FRMPD2 ADCYAP1R1 TBCC GNGT2 RPS2P57 MIR4471
STK38 TCF3 GRM2 ENSG00000253954 ARRB1 TTLL4 VAV2 ACAA1 STIMATE-MUSTN1 MIR4449 APBA2 ENSG00000267881 LOC124901449 CACTIN-AS1 ZDHHC17 ENSG00000213076 ENSG00000275693 SMARCB1 GYS1 PRSS3P1 SH2D5 MPDZ TPSP1 ABT1 FHIP1B
LOC105378933 CFAP54 MHENCR CPN1 OTX2 FARP2 AC084083.1 VAX1 CC2D1B RUNDC3B TMEM86B CEP89 CYP2E1 PRCP ENSG00000172014 TEX51 WDR53 COA3 FAM86EP CIBAR1-DT LRRC25 TMEM143 NFKB2 SLC35E1 FKBP2
CHP1 ENSG00000236616 VWDE ENSG00000258130 HSPA14 LENEP PI4KA AC018558.1 FXYD4 AC068205.2 AC019294.3 ENSG00000227835 PTGER4 PRUNE1 SLC25A27 SNRPF-DT PFN3 PDS5A SPEF2 ECD ANKRD33BP1 REC114 LRP6 MIR4710 AL022341.2
SBSPON ABHD16A F11 ASS1 LINC02352 ENSG00000216723 NSDHL ENSG00000259160 CXCL12 CCSER2 GLA CEACAM7 CHKB-CPT1B ZNF429 MARCHF7 LOC124904140 SLC38A2 SLC6A19 SLC4A5 LEMD3 PTPRCAP ZNF407-AS1 RNU6-1105P DHRS4L2 ILF3
ENSG00000224367 TRIM40 RNF216P1 LECT2 ENSG00000267110 EDF1 ROPN1L DLX2 SPRTN ENSG00000224540 LINC01356 TPRX1 NDRG1 ENSG00000260018 LAMA3 RAG1 AL161668.1 ENSG00000214145 PTPN2 RN7SL28P AC090527.3 NFKBIE MLXIP RNASE6 AC007731.3
SFTPC ENSG00000254791 CPSF1 AL691403.2 IRF5 ARHGAP11A TRBJ1-3 AHCTF1 NQO2 AL161729.1 EXOC3L4 TMEM255B RIMKLB SLC1A2-AS1 BEND3 ZCCHC7 CEROX1 ADAT2 GNAI1 ASB16 AL031716.1 UVRAG UGGT2 MIR4734 WEE1
DDX23 AC074099.1 FKRP GCSIR PYM1 LOC105377203 PHKB AC013731.1 SIRT7 ASGR2 LINC02481 SLC25A35 AVPR2 MIR762 ENSG00000235645 LINC02181 ENSG00000274430 THNSL2 SNORA17B KCNH7 AGPAT3 MARCHF9 HOXD9 LEF1-AS1 LRRC78P
SNORD38B PRRT2 LRRC37A11P PTGR2 TOMM6 HMCN2 RBM5 SMARCD3 DCPS ENSG00000267681 ANKRD2 DDB2 ECHDC3 MYCBPAP MTUS1 ENSG00000218175 SLC25A33 SYAP1 DCST1 C12orf57 AFAP1L2 MAPK8IP2 ENSG00000213409 ZC3H13 APOL2
TNFSF13 SNTB1 AL160411.1 EGLN3 MCM6 ENSG00000253606 ENSG00000279135 ENSG00000270705 UBE2E2-DT ACTE1P DRAXIN KCNK1 SERAC1 STAC2 LINC03048 CCDC97 ENSG00000269622 PTBP3 RIOK1 UNC5CL VNN3P GAMT ITGB1BP2 RPL23AP7 RFC4
VWCE DOCK9 ENSG00000253483 IFT27 ENSG00000267191 DRAP1 SIX1 PMCH AGL C11orf71 SGCB CAPN9-AS1 SUCLG2 ZMYND12 NUDT16 IGLV4-69 GPHRA NTN1 TTC13 ZNF641 ENSG00000175730 ENSG00000251450 IL3RA MAGT1 AUNIP
ZBTB49 NAV2 TTTY14 IDUA NAPEPLD SYCP2L TBX15 PPID LAMP1 ZHX3 RETREG1 MIR933 CYP2U1 SEC11C ENSG00000280426 ENSG00000269038 LPAR1 IL1R1 LOC339666 BOLA1 ESF1 TOP2B EXOG ENSG00000264663 SCRN3
CCDC167 ESYT1 PSD2-AS1 CHTF18 FAM204A RRP7A NKTR BCRP3 RN7SL555P POU4F1 ISOC1 AC092634.4 NACC1 MIR600HG TIMM22 RBMS2 UGT3A2 FBXO36 TXK PPM1K ARMC8 BAG3 DUSP15 HMGA2 NNT
AMMECR1 ENSG00000279123 WIPI2 ENSG00000248925 AP000821.1 ENSG00000230202 TRBJ2-7 MPV17L2 RNU6-450P CLOCK SCOC SEMA6A RHOT2 LINC02396 MACROD2 ERRFI1 KDM8 HSPA5-DT CLEC14A WWC2-AS2 AC112220.2 IGLV3-22 AKIRIN1 ENC1 ERO1B
SYNPR PRRG4 PAG1 HTR1B RNF186 ENSG00000234575 LINC01128 CATSPERG QKI SENP2 LINC01902 ENSG00000267592 NEXN MIR4783 DDX49 ENSG00000276530 ENSG00000236269 ARL4C PCBP2 PPP1R27 ENSG00000253242 ENSG00000270427 AL500522.1 TMEM184A MISO1
POM121L12 COASY ENSG00000261575 H2AX CHMP1A LIMCH1 NEFH MARCOL CCDC38 LILRB4 FCER2 CCND3P2 DGKK AC012322.1 ENSG00000255966 TMEM119 BRCA1 SLC25A25 ENSG00000259585 TENT5C-DT ZNF677 TNRC6A EDA2R INCA1 ATG2A
SEC22A MRPL2 KDM5D ESR2 GRM3 AP005131.3 ABCC6P1 NRN1 SCMH1 SERINC5 YWHAG PDCD11 ZNF16 PNRC1-DT NIBAN1 MECR ENSG00000227573 LINC01574 HISLA CDRT15P3 ENSG00000267737 ENSG00000271040 LOC388282 CFL1P1 MFGE8
NT5DC4 LYPD3 CHTF8 MORC2-AS1 TBKBP1 EPPK1 C11orf96 GPM6A AL162258.2 AC068594.1 ZNF660 NAALADL2 AC092720.1 SPATA46 RNA5SP463 LINC01569 PKDREJ ABCA11P INO80E ARHGAP44-AS1 CHFR PIBF1 SLC4A10 RNA5SP481 GRB7
SLC17A4 ANXA5 RFXAP APOBEC3D MRPL43 AC110285.2 PRRG2 APOL1 DMRTB1 MIR3178 PLCH2 RPUSD3 VLDLR VANGL2 CDX2 ONECUT3 ENSG00000279220 MT-TS1 PLK5 POLA1 AC010551.3 FOXRED1 NMNAT2 CEACAM16 ENSG00000271399
TSPYL1 GPR85 AP000769.2 SRSF4 TBC1D15 C6orf120 LINC01310 AGAP5 CXXC5-AS1 H2AC15 ENSG00000234690 KIAA1614 ENSG00000248587 VPS37A RIN1 ENSG00000225978 ZNF367 ENSG00000275613 RPS8P8 MIR7155 PABPN1L ENSG00000272888 SDHC ENSG00000267228 MPP1
LINC01273 MIR152 CTDP1-DT XKR6 AC026471.3 MIR4669 ENSG00000280217 ENSG00000257808 SUMF2 AL844908.2 LINC01111 FLNC-AS1 PNCK AL137027.1 ATG5 LOC101928565 RBBP8NL KCNIP1 HVCN1 ADGB ENSG00000179967 AC003101.2 NCAM1 ETNK1 RFKP2
ENSG00000225885 SSU72 ENSG00000278862 ENSG00000266929 PCED1B TMEM115 SUZ12 PRR15L OLFML3 GP1BA ENSG00000275198 RSRC2 AC005901.1 MTA2 OAS3 PIERCE1 ENSG00000264458 SYNGR3 GIRGL CEP290 TRPV1 ERP44 ZFYVE19 DVL3 AL391069.3
FANCG ENSG00000257139 NECTIN2 NLRC5 TMEM78 BRD7 AL138762.1 SNAPIN VKORC1 SAT1 DYNC1H1 MANEA-DT CREB3L4 HOXB3 SUV39H2 ENSG00000259010 GLRX2 HSPE1P22 GPR35 ELOVL5 PHF11 BCL2L13 SCCPDH LINC02739 FEZF1
CFAP251 LINC01886 PITPNM2-AS1 TMEM218 ZNF575 FOLH1 ELOA-AS1 SAT1-DT MIR4701 CNN1 SLC41A1 PHTF2 PNMT ENSG00000283515 ENSG00000258539 ENSG00000233275 MIR203A ZNF593OS LAMTOR2 ENSG00000283182 SOD1 MED19 ZBTB17 TNFAIP8 LOC105369167
ACSS3 MROH1 ENSG00000206417 MAP3K2-DT ENSG00000249996 OR2W1-AS1 NAT9 NDUFS3 KLK9 AC010542.2 SNU13 MARK1 AMT DHX37 RN7SL263P MEP1A MAST3 AC099508.2 ARL15 ZNF169 CAMTA1 AC104985.2 S100A10 RNU1-31P EYA2
